Organism: Drosophila melanogaster
Source: FlyEnrichr library GO Biological Process 2018
Set type: genes annotated to a Gene Ontology biological process

Genes (10):
AGO1 Dop1R1 Alk Oamb Atx2 Fmr1 rut SLC22A Rdl me31B

Gene set: regulation of neurological system process (GO:0031644)
